Organism: Mus musculus
Source: Mouse Genome Informatics, Mammalian Phenotype annotations of single-gene genotypes

Genes whose perturbation gives this phenotype (14):
- Aplnr (apelin receptor): Aplnr<tm1.1Tq>/Aplnr<+> PMID:19767528; Aplnr<tm1.1Tq>/Aplnr<tm1.1Tq> PMID:19767528
- Cux1 (cut-like homeobox 1): Cux1<tm1Ejn>/Cux1<tm1Ejn> PMID:9698457
- Dock7 (dedicator of cytokinesis 7): Dock7<mnlt>/Dock7<mnlt> PMID:19202056
- Dscam (DS cell adhesion molecule): Dscam<del17>/Dscam<del17> PMID:20715164
- Gnb1 (guanine nucleotide binding protein (G protein), beta 1): Gnb1<em1Dgold>/Gnb1<+> PMID:37275776
- Gng8 (guanine nucleotide binding protein (G protein), gamma 8): Gng8<tm1(tTA)Rtir>/Gng8<tm1(tTA)Rtir> PMID:23836683
- Grb7 (growth factor receptor bound protein 7): Grb7<tm1d(EUCOMM)Wtsi>/Grb7<tm1d(EUCOMM)Wtsi> PMID:38140940
- hubb (hyper-unconjugated bilirubinemia): hubb/hubb PMID:10627055
- Kalrn (kalirin, RhoGEF kinase): Kalrn<tm2.1Npl>/Kalrn<tm2.1Npl> PMID:23116210
- Nos1 (nitric oxide synthase 1, neuronal): Nos1<tm1Plh>/Nos1<tm1Plh> PMID:10479702
- Per2 (period circadian clock 2): Per2<tm1Brd>/Per2<tm1Brd> PMID:18367514
- Plin2 (perilipin 2): Plin2<tm1.1Asg>/Plin2<tm1.1Asg> PMID:23402988
- pn (pugnose): pn/pn
- Prlr (prolactin receptor): Prlr<tm1Cnp>/Prlr<tm1Cnp> PMID:9751488; Prlr<tm1Cnp>/Prlr<+> PMID:9751488

Further genes annotated to more specific terms (121):
- Adcyap1 (adenylate cyclase activating polypeptide 1)
- Adgrl1 (adhesion G protein-coupled receptor L1)
- Aebp1 (AE binding protein 1)
- Afap1 (actin filament associated protein 1)
- alp (alopecia, recessive)
- Ambp (alpha 1 microglobulin/bikunin precursor)
- Anxa4 (annexin A4)
- ap (alopecia periodica)
- Ap3b1 (adaptor-related protein complex 3, beta 1 subunit)
- Apc (APC, WNT signaling pathway regulator)
- Apoe (apolipoprotein E)
- Arv1 (ARV1 homolog, fatty acid homeostasis modulator)
- Cacna1a (calcium channel, voltage-dependent, P/Q type, alpha 1A subunit)
- Cadps2 (Ca2+-dependent activator protein for secretion 2)
- Ccdc157 (coiled-coil domain containing 157)
- Ccnd1 (cyclin D1)
- Cdh23 (cadherin related 23 (otocadherin))
- Chd7 (chromodomain helicase DNA binding protein 7)
- Chst8 (carbohydrate sulfotransferase 8)
- cir (circling)
- Col5a2 (collagen, type V, alpha 2)
- Cort (cortistatin)
- Crebrf (CREB3 regulatory factor)
- Cspg5 (chondroitin sulfate proteoglycan 5)
- Ctnna2 (catenin alpha 2)
- Ddc (dopa decarboxylase)
- dde
- Dgki (diacylglycerol kinase, iota)
- Dlg4 (discs large MAGUK scaffold protein 4)
- Dux (double homeobox)
- Edaradd (EDAR associated via death domain)
- eob (eyelids open at birth)
- Epha4 (Eph receptor A4)
- Espn (espin)
- Esr1 (estrogen receptor 1 (alpha))
- Fign (fidgetin)
- Fmn2 (formin 2)
- Fosb (Fos B proto-oncogene, AP-1 transcription factor subunit)
- Foxb1 (forkhead box B1)
- Fyn (Fyn proto-oncogene, Src family tyrosine kinase)
- Gabra1 (gamma-aminobutyric acid type A receptor subunit alpha 1)
- Gabrd (gamma-aminobutyric acid (GABA) A receptor, subunit delta)
- Gatad2b (GATA zinc finger domain containing 2B)
- Gena151
- Glb1 (galactosidase, beta 1)
- Glrb (glycine receptor, beta subunit)
- Gnal (guanine nucleotide binding protein, alpha stimulating, olfactory type)
- Grin1 (glutamate receptor, ionotropic, NMDA1 (zeta 1))
- Grm1 (glutamate receptor, metabotropic 1)
- Hoxb2 (homeobox B2)
- Hr (Hr, lysine demethylase and nuclear receptor corepressor)
- Hyal2 (hyaluronoglucosaminidase 2)
- Ing1 (inhibitor of growth family, member 1)
- Inhbb (inhibin beta-B)
- Irs4 (insulin receptor substrate 4)
- ita
- Kcnj6 (potassium inwardly-rectifying channel, subfamily J, member 6)
- Khdrbs1 (KH domain containing, RNA binding, signal transduction associated 1)
- Krt71 (keratin 71)
- Ldoc1 (regulator of NFKB signaling)
- Lgi4 (leucine-rich repeat LGI family, member 4)
- Lrp4 (low density lipoprotein receptor-related protein 4)
- lz (lizard)
- M4.8.4Djba
- Magel2 (MAGE family member L2)
- Map6 (microtubule-associated protein 6)
- Mbd2 (methyl-CpG binding domain protein 2)
- Mbp (myelin basic protein)
- Mcoln3 (mucolipin 3)
- Mest (mesoderm specific transcript)
- Mgat2 (mannoside acetylglucosaminyltransferase 2)
- Mgat5 (mannoside acetylglucosaminyltransferase 5)
- Mitf (melanogenesis associated transcription factor)
- Mocos (molybdenum cofactor sulfurase)
- Mpzl3 (myelin protein zero-like 3)
- Mybl1 (Myb proto-oncogene like 1)
- Nags (N-acetylglutamate synthase)
- Nek8 (NIMA (never in mitosis gene a)-related expressed kinase 8)
- Neurl1a (neuralized E3 ubiquitin protein ligase 1A)
- Nmbr (neuromedin B receptor)
- Npas3 (neuronal PAS domain protein 3)
- Nr2e1 (nuclear receptor subfamily 2, group E, member 1)
- Nsdhl (NAD(P) dependent steroid dehydrogenase-like)
- Oca2 (oculocutaneous albinism II)
- Ocln (occludin)
- Oxt (oxytocin)
- Oxtr (oxytocin receptor)
- Pcdh15 (protocadherin 15)
- Peg3 (paternally expressed 3)
- Rims1 (regulating synaptic membrane exocytosis 1)
- Rims2 (regulating synaptic membrane exocytosis 2)
- Rora (RAR-related orphan receptor alpha)
- Sftpb (surfactant associated protein B)
- Shank1 (SH3 and multiple ankyrin repeat domains 1)
- Shank2 (SH3 and multiple ankyrin repeat domains 2)
- Sirt1 (sirtuin 1)
- Sirt6 (sirtuin 6)
- Slc12a2 (solute carrier family 12, member 2)
- Slc35c1 (solute carrier family 35, member C1)
- Slc6a3 (solute carrier family 6 (neurotransmitter transporter, dopamine), member 3)
- Slc7a7 (solute carrier family 7 (cationic amino acid transporter, y+ system), member 7)
- snthr
- snthr2
- sps (spontaneous seizure)
- Spta1 (spectrin alpha, erythrocytic 1)
- Tbx15 (T-box 15)
- Tfap2a (transcription factor AP-2, alpha)
- Thpr
- Thra (thyroid hormone receptor alpha)
- Tmie (transmembrane inner ear)
- Tnfsf11 (tumor necrosis factor (ligand) superfamily, member 11)
- Tph2 (tryptophan hydroxylase 2)
- Tpst1 (protein-tyrosine sulfotransferase 1)
- Tusc2 (tumor suppressor 2, mitochondrial calcium regulator)
- Ube2q1 (ubiquitin-conjugating enzyme E2Q family member 1)
- vc (vacillans)
- Vrk3 (vaccinia related kinase 3)
- Whrn (whirlin)
- Wt (waltzer-type)
- Xrcc5 (X-ray repair complementing 5)
- Xrcc6 (X-ray repair cross complementing 6)

Phenotype: abnormal maternal behavior
any anomaly in any response from the mother or attending female related to the ability of young to thrive
Identifier: MP:0008779
Synonyms: abnormal maternal behaviour
Parent terms: is a abnormal parental behavior
Child terms with annotated genes: abnormal maternal nurturing (125)
